GO term: calcium-activated potassium channel activity
Species: Drosophila melanogaster
Database: Gene Ontology annotations
Description: Enables the transmembrane transfer of a potassium cation by a channel that opens when a calcium cation has been bound by the channel complex or one of its constituent parts.
Identifier: GO:0015269
Parent terms: is a calcium-activated cation channel activity; is a potassium channel activity
Child terms with annotated genes: small conductance calcium-activated potassium channel activity (1); large conductance calcium-activated potassium channel activity (1)
Aspect: molecular function
Evidence codes: IDA direct assay; IEA electronic annotation; ISS sequence or structural similarity; NAS non-traceable author statement

Genes annotated directly (3):
- SK (small conductance calcium-activated potassium channel): enables, IEA
- slo (slowpoke): enables, IDA PMID:10234050; NAS PMID:10798390; IDA PMID:8973172; IDA PMID:9502797; 2 more
- SLO2 (slowpoke 2): enables, ISS
